Hypertrophy Model
Mus musculus, miEAA, miRPathDB WikiPathways mature

microRNAs (4):
mmu-miR-24-2-5p mmu-miR-17-3p mmu-miR-24-1-5p mmu-miR-146a-5p
